Hypsugo savii: curated Gene Ontology annotations
Source: UniProt-GOA
Evidence codes: ISS sequence or structural similarity

mitochondrial inner membrane (cellular component, GO:0005743)
- MT-CYB (Cytochrome b): located in, ISS
